Organism: Homo sapiens
Source: ENCORI (starBase), predicted sites supported by Argonaute CLIP-seq

Targets (2579):
UBE3C, RHOC, ZNF207, TGOLN2, CXCL6, CARD8, TSPAN13, ATRAID, MOB1B, LHFPL6, MAPK4, MKLN1, ZFYVE9, ANKRD29, PLSCR4, APOOL, ERGIC2, FZD5, MAL2, SMOC2, PHYHIPL, EZH1, XRRA1, SV2A, UBE3A,
PAG1, RNPC3, GLO1, GAK, FIGNL1, ARMC8, PLPP3, BTG1, CANX, BCAT1, TBC1D8, SCD, SNRK, REEP5, RETREG3, GNG12, MTCL2, ZBTB5, GABRA4, ZNF496, NFE2L1, CCDC137, INSIG2, LXN, RERE,
MANBA, ATPAF1, FCMR, CUL3, ZNF134, PLS1, DPP8, ACVR2B, KLHL20, NPLOC4, RNPS1, CDK6, STMN1, STAT3, UHRF2, CCDC14, CEP350, PSAT1, ABHD5, BCL2L1, LYPD6, ZNF12, BID, VGLL3, TIGAR,
HK2, GJA1, JADE1, KIF1B, NEDD4L, GRK3, MYLIP, ZNF770, ZFYVE26, TET1, TMEM64, CRYBG3, RUNX3, ENPP5, UBR1, SAMD9L, STARD3NL, TPM1, PTPN3, MINK1, ZNF2, ATP6V0B, NDRG4, MACF1, FMNL2,
CEP57, TSHZ3, ZFP82, MTMR9, WDR26, IRS4, UTP11, ARMH3, GINS4, RAP2B, PTPRN2, TCF4, MAPK1IP1L, LMBR1, EEF2K, NUCKS1, CDC25A, PIAS2, SAP30BP, ZNF483, CDC42SE2, BZW1, PCDHA1, JRK, STK10,
RNF34, AVL9, GTPBP10, PAK6, SMAD7, CDKN1A, AP002990.1, NEK6, NSD2, TEDC2, CNEP1R1, CIT, SLC25A27, NUP50, IGSF3, GAP43, ATG12, MICU3, PATL1, FYRD1, PLAG1, PLCB1, MLLT11, CAPRIN2, FBXW2,
NECTIN4, RNF128, STK35, C6orf120, MTMR2, PDIA3, ZNF260, PHF23, GUCY1A1, EPHB4, ATXN1L, NPC1, SYT16, OXR1, SPRED1, GOLM2, SPRING1, KCNJ10, IPO8, BAHD1, CYB561D1, TBC1D2, SENP1, PROX1, C3orf52,
SLC9D1, MGST1, UBXN4, ZMIZ1, ELMO1, PLAGL2, SFXN5, PPP3CB, REST, RPL15, RBM15B, ANKRD12, EREG, SHPK, LIN28B, TSPAN12, SRPK1, TAF9B, ARNT2, RNASEL, UBE2E2, PANK1, SMG1, IGFBP7, BCOR,
CDC123, CSF1, MEX3C, KPNA4, NUFIP2, SDC2, YAF2, TUBD1, EIF4H, FURIN, SHE, THBD, NUP98, COQ7, TEAD1, ZNF587, FNBP1L, RUFY2, EEA1, BAMBI, STK38, PAM, LATS2, ATL3, RAN,
SESN3, FYCO1, DUSP6, MYCN, SNX11, GNPDA2, FAM107A, ANO6, RGS4, SH3BGRL2, PTPRF, SPIN4, COX7A2L, CD274, GALNT4, DNAJC5, UBE2B, RGL1, FBXO9, BLNK, ATP6V0E1, IQSEC1, CACUL1, ZYG11B, MAT2B,
WDR33, GIGYF1, RNF216, SLC48A1, TFPI2, ADO, DCAF8, PKD1, GPR157, WDR82, AKR7A2, FBN1, G2E3, ARHGAP5, SERBP1, EXTL3, SLC23A2, YAP1, BAG1, MIER1, EFNA3, AC087721.2, DUSP4, CDC37L1, CHD4,
DYRK2, COG3, SUGP2, SEMA7A, AFF3, GMDS, CHD2, MAPRE1, DCP2, ZNF383, UBA52, SLC8A1, ZNF292, PPP6R3, WASF2, ENTPD5, NR4A2, RIMS1, FGFR1, MYO1E, LRP8, TRIB3, ZBTB7A, AFP, C19orf47,
EFCAB14, OSBP2, C6orf141, SIRT3, PHIP, STX16, TBC1D9, PANX1, SLC35A5, PREX2, EFNB1, CHRAC1, GPATCH2, PRKAG2, SLC7A6, ZFYVE21, MIER3, TAOK3, IQCK, EXOSC3, BCL11B, GINS1, ZNF503, TET3, DAB2,
WNK1, GCC2, CAV1, ERH, AKAP5, FUCA2, SCML1, XPNPEP3, MRTFB, USP3, PSMG2, AIDA, SCAMP1, ATP11A, VPS13D, FOXK2, ARHGEF18, INHBA, TLE4, E2F6, EIF4G2, SMAD6, MN1, OLA1, FICD,
CFL2, HEATR5A, OCIAD1, ZC3H14, RBM12B, ZNF3, ZNF597, ATG2A, SNX8, SEC14L1, GPR156, UBXN2A, MED7, PCDHA4, PRPF4, CYP26B1, ARSB, MED17, ZCCHC2, CPEB3, RAD21, PKIA, NCOA7, CCNF, IL17RD,
PRKAR1A, ATF5, PPM1G, SET, PPP6C, MAPK8IP2, FEM1B, MSL1, CLUH, KBTBD8, PLEKHO2, PTAR1, KLF11, SLC25A44, INO80D, LONP2, KIF3C, ISCU, NUP107, MYCBP, UBR5, MECP2, VPS29, VEZF1, ARHGAP29,
ADAR, PIGY, SMURF1, LIX1L, CEMIP, FOXK1, CDC42SE1, TMEM255A, SLC16A6, BMP2K, SUCO, ZNF200, NEBL, GULP1, RHOA, SCCPDH, GAB1, LIMS1, CNOT12, EPHA7, DENND10, NUP205, CCSER2, F3, SAFB2,
DNASE2, EIF4E2, CHURC1, ZNF337, PPP1R9A, CARHSP1, TUSC2, KIF14, OPALIN, USP33, TMEM131L, TPM3, SPRY4, GK, FAM3A, CSNK1G3, ADAMTS5, CKAP4, TBC1D20, RPS6KA5, TSG101, MAGEF1, CD59, SOX7, GPR176,
ELOVL6, PDS5A, AL445685.3, CLSTN1, ZNF776, ACER3, CAVIN2, CENPQ, CAMLG, MVK, KCNMA1, TRIM8, TGFBR1, KLHL24, SLC24A3, CCPG1, TRRAP, IGF1R, SCML2, SGTB, ZWINT, ATG101, PRKAA1, AC093884.1, GEMIN4,
TRAPPC3, PACS1, PRKACA, GNL3L, TMEM25, PITX1, TENT5B, KIF11, ACOX1, RFC3, AP3D1, CTNNA1, FOXA1, ITPRIP, SMIM14, RAB5B, COL4A2, ZMYND8, GNB4, CEP43, EPDR1, BCL2L2, ST6GAL1, NCOA3, PMP22,
SOBP, NSD1, PPP3R1, ANKRD33B, PELO, TRIP10, DNPH1, ENO1, PTBP1, PCDHA9, NKIRAS2, FASTKD2, DDOST, MID1, SLC45A4, TERF2IP, MSTO1, TMT1A, BBX, XRCC6, JAK1, GATAD1, SLF2, FZD3, S100A11,
POU2F1, EFR3A, ACTR2, BUD23, PCDHAC1, COL1A2, PANK2, CASP2, GOLM1, BECN1, C19orf12, SGMS2, GIT2, TRAPPC10, STX6, ASF1A, ABCE1, ADI1, ARID4B, FZD6, FCHO2, FAM169A, IPO7, LRP2, GPCPD1,
CHAF1A, ANKRD52, SLC7A5, ARL13B, SLC16A9, STAM2, LITAF, NEK8, CD69, CAPN7, SLC30A10, HMBOX1, PDK4, CTDSPL2, ZNF484, AGFG2, HAPSTR1, JRKL, ZSCAN25, SSX2IP, NPY1R, PRCP, FAM13B, PFN2, LDLR,
MMP3, ZBTB33, LDLRAP1, COQ10B, YWHAQ, EDEM1, APPBP2, COL1A1, HNRNPH2, CIC, ZNF697, ERBB3, ZFP36L1, PPP1R15B, PIK3R1, RUNDC1, FJX1, ABCA1, SERTM1, HYCC1, RAB5C, ACVR1B, ZDHHC21, SLC9A6, PDCD1LG2,
ADAT2, FNDC3B, ACSL4, SUMF1, TBC1D17, FOLR1, UNK, DSN1, FERMT2, SYNCRIP, ADAM19, PTPRD, CLASP1, SOS1, HCLS1, SCARB2, TVP23B, VASH1, DGKQ, KLHL8, CGNL1, DERL1, COQ2, SMAD3, TSR1,
ATAD2, EPHA4, SFXN2, NPTN, ADGRL2, CPNE1, ACAP2, NAGK, SLC43A3, SLC39A9, TSLIG2, AMD1, NAV2, PLXNA2, H3C2, HNRNPL, USP16, DPH1, RAB21, DCUN1D4, TRIM33, ZBTB20, RBSN, SASH1, GKAP1,
PPP1R12B, CMKLR1, SERPINE1, DSP, RALA, STRADB, CNR1, NR2C2, GID8, DDX21, EPAS1, CCNT2, TNFRSF1B, ZNFX1, FXR1, CSGALNACT1, ENTPD4, ESR1, MBNL1, METTL4, PURB, CDC23, TARBP1, IKBKB, PTEN,
UNC93B1, SNAP23, PTGES3, COMMD3, PGAP1, DUSP2, FAM117A, RASD1, SVIL, CAMSAP2, NKTR, TLCD3A, ZNF791, MKRN1, LZIC, PDLIM5, RAMAC, GRIN2A, MRE11, PCBP2, BRMS1L, PANK3, FRAT2, TRIOBP, AP5M1,
CNNM4, RAB23, HMGA2, DYRK1A, ARCN1, SULF2, CD46, DHDDS, PRKAR2B, MSMO1, VMA12, LINGO1, ARF5, HMGA1, PEX5, AP1G1, TADA2B, PPP3CA, KLHL15, PITPNA, RHOT1, TENT5A, LARP1B, DCBLD2, NCKAP5,
SEMA4B, YOD1, IDS, NCK2, CERCAM, DDX3X, MDFIC, CREB1, MTMR3, SH3BP4, TXLNA, TGFBR3, RELL1, BCL9L, FANCM, CALCOCO2, RAI14, PTPRB, GARS1, KCTD12, MYNN, RRN3, RAB11FIP4, KLC1, ARHGAP35,
PRKACB, GNB1, GCNT2, CCDC88A, RAB11FIP5, CCNE2, PLXNA1, AKAP9, LIN7B, FOXC1, GAN, TCF3, DDHD2, TPM4, UPF3B, CROT, SLC25A36, KIAA1191, CHRM2, TENT5C, PAPOLA, PBX3, KAZN, SLC60A2, ANKIB1,
CLIP4, FOXG1, VHL, PCDHA6, QSOX2, MACIR, SMAD5, PHC3, ZNF320, RYBP, MASTL, PKNOX1, KMT5B, CKAP2, THSD4, HP1BP3, PIGM, PREX1, STRN, FBH1, KANK2, RBPMS, CDH1, C11orf58, TAX1BP1,
GCNT4, CMTR2, SLC5A3, MEF2D, ADGRF5, SERPING1, MLLT1, L2HGDH, PLCXD3, TMEM267, DOCK9, GNAQ, CHML, ZDHHC20, SARAF, RSL24D1, RAD17, LIF, GNA12, NUP214, NR5A2, RPL27A, CLDND1, PTK2, TMEM245,
CEP97, OCRL, ATF2, ZNF217, ERO1A, C5orf22, SWI5, COPS8, PIGK, ZNF704, EMCN, TGIF2, CLPX, MGAT4A, DIP2B, PIK3C2A, POGLUT3, GXYLT1, PFKP, C3orf38, STX16-NPEPL1, LGALS8, SH2B3, YWHAZ, CEACAM1,
SIN3B, RICTOR, DIDO1, ZCCHC14, ZNF70, PBRM1, SDE2, UBXN7, BHLHE41, USP21, ZNF800, SEC22C, PRNP, RC3H2, POLD3, KLHDC10, DDX20, PGP, ALPP, SLC10A7, MAP3K2, SCYL2, PHAF1, PPARD, FOXRED2,
ARMCX1, GNAS, AHNAK, BNIP2, AC015813.2, SMAD2, TNRC6B, SPART, DNAJC10, NLK, SLC29A2, JAM3, SORT1, SNRPD1, MINDY2, MMP2, ERC1, CELSR2, YES1, PDHX, VPS26A, KCNK1, LTBP2, ARF1, LIMD1,
TMX3, DEF8, AKT3, CCT2, DMXL1, NKIRAS1, DEK, MAPK8, RABEP1, PLK3, ULK1, HACD3, B2M, YTHDF1, RPA2, TANK, LYSMD3, PCDHAC2, DBN1, GPN3, ETNK1, UBTF, PCDHA2, SEPTIN9, UNG,
DOCK4, PFKFB3, ERAP1, M6PR, LMAN1, GPD2, CEP120, CNOT4, LONRF2, GPATCH2L, METAP1, BUB1, TBL1X, SHCBP1, ARL5A, FUBP1, LAMP1, TBX19, SGMS1, VANGL1, ETS1, RNF141, CYB5B, PPIB, THUMPD1,
NRBF2, CITED2, STAT1, CAMTA1, FITM2, SSR1, CIRBP, SMARCA5, PPM1A, ARHGAP42, SALL1, CCNI, TRIM13, ZKSCAN5, POFUT1, ZNF354B, PROSER3, MCF2L, CEP170, TGFB1I1, FAF2, ADARB1, NMD3, REXO1, FBXW11,
GPR107, SF3A1, MAP3K9, RAP1B, PRPF40A, FECH, CUL1, TSC22D2, MAP3K12, SRD5A1, ZNF566, ZNF638, KIAA0930, USP31, TNFAIP3, HTD2, PIKFYVE, MAP3K5, FGD4, PABIR2, MAFG, DNAJB9, TMEM138, CMTM4, RCE1,
PLEKHA1, CCDC6, GOSR1, CCS, SRGAP1, CNOT9, CCDC50, BLOC1S5-TXNDC5, LRP12, CHMP3, N4BP2, SLC6A8, USP42, LRRC58, FOXO1, APCDD1, IGFBP5, TXNDC5, RNF150, EP300, RNASEH2B, SAR1A, NCKAP1, WDR43, ZNF473,
TMOD2, MBP, SLC2A4RG, NBEA, DESI2, AC026464.6, ZNF680, ZNF236, CERS2, RRAGD, TM2D2, KLF3, EGFR, PRCC, SAR1B, ENO2, URGCP, ANKRD17, NRARP, GBP3, FMNL3, TNFAIP1, FASTKD3, CAV2, PCDHA5,
TRNP1, TRIM36, DNAJC27, ZNF827, HDAC3, AGTPBP1, ZFAND3, TBC1D15, MTMR12, EIF4A2, FAM222B, ATG2B, TIMP2, DARS1, MARCHF8, SNX30, SLC67A2, TSC1, FN1, PTPN1, DOCK5, IQSEC2, CCDC71L, PLEKHB1, PCID2,
RBM12, POC1B-GALNT4, TOMM20, NFIA, CAPZA2, DDX17, EEIG1, DEPDC1, DENND1A, ADGRD1, SFMBT1, ZC3H6, SREBF1, AP1S2, PDRG1, ACVRL1, TMEM242, SYNE2, PRKAB2, DNMT3B, NAPA, ZDHHC1, ZNF516, CERS6, NRBP1,
NUP160, SLTM, UBE2Q2, PPP1R26, FOXF1, KIF23, PPP2CA, RC3H1, ASB7, GNB5, GNS, LRCH1, ZFP1, MCL1, E2F3, KLHL36, RAD23B, MIDN, RAB31, PUM2, PIP4K2C, C9orf40, NR2C1, ITM2C, GPR63,
EFNA1, BTG2, LAMC1, RSL1D1, SEPTIN2, CAB39, NR3C1, NT5E, ITPKB, PEX5L, YWHAB, MARS1, ZNF417, ADD1, MLLT10, MLXIP, ONECUT2, KCNE4, SPAG9, TRPM7, LAMTOR5, GK5, AL121758.1, ATAD2B, ATXN7,
CLDN11, PHF1, ZNF106, GTPBP2, IFNGR1, PHF6, ASB1, POGK, TANC2, NBEAL1, CIAPIN1, KIAA1143, ERLIN2, PPP6R2, MKNK2, SIRPA, SAMD10, CTDSPL, VPS13C, ELK4, CRY2, ZNF180, CHSY1, ADAM9, ARL4C,
CNOT6, RBL2, DENND5B, NEDD4, SLC36A1, SMAD4, YPEL2, DHTKD1, HK1, PLXND1, NFATC2IP, ZBTB8A, NAMPT, HMGB3, ESYT1, ASPH, SLC35F1, POLR3K, ARRDC1, MYO9A, GMFB, SGPL1, ANO5, MAN1A2, PLPP1,
MED12L, BTF3, RAB8B, HIF1A, CAMK2D, TMEM68, USP24, CEBPB, WWP2, P2RX4, PXYLP1, MIER2, ARFGEF3, TCF7L1, MTX3, TNRC6C, SLC25A43, PBXIP1, DENND4A, FAM91A1, ZFYVE16, NXF1, ARHGEF11, TGFBR2, APP,
MTHFD1L, MPDZ, DHX33, AC012184.2, ATP2A2, PARP14, NFIC, ZHX2, KMT2C, EIF5A2, TOPORS, CBX2, CELF2, RSRC2, NUSAP1, VAV3, ATG16L1, P4HA3, HIPK1, TSC22D3, UBN2, RNMT, BTBD7, KIF5B, EMSY,
DDHD1, SH3GL3, SP4, LRRTM2, SELENOI, TNFSF11, E2F5, SERP1, ATP6V1D, EIF5, CHD5, CENPF, STK17B, FOXD1, KCTD20, ANXA2, TBL1XR1, BRD1, TMEM127, PDE4A, PABPC4L, ETF1, ZNF202, THEM4, ZNF625,
PLEKHA8, CD164, WASF3, CDK8, PDE7A, FBXO31, HABP4, HAUS2, TRIM22, FBN2, TNKS2, DNM1L, MYLK, NRAS, ZNF148, SLC41A1, SRSF10, SAMTOR, CBR4, SETD7, CCND2, BTG3, CDC50A, LRP1, SIK3,
ORAI1, TIMM10, BCL10, TIA1, PRKX, AP1S3, HECA, ING3, MSANTD4, MCC, KRT10, PKN2, DMD, PDE4DIP, XRCC2, RSBN1, ZNF554, FRMD4A, RPP14, CDK2AP1, STC2, DNM3, AP001273.2, WFS1, HNRNPUL2-BSCL2,
PRRX1, ITPRIPL2, ZNF652, LBH, APEX2, EPRS1, HNRNPU, IRF9, PLEKHB2, CGA, NPTX1, KCNJ8, PERP, OSBPL10, TIMMDC1, MAML2, NID1, INTS5, NOTCH2, ZBTB43, TGFBI, OGA, CSNK1A1, RAB18, ABI2,
TPRG1L, NCOA1, ANGEL2, ANKRD11, ORMDL3, RCAN3, ABHD2, RAB4A, SEC23IP, ARL8A, SMC1A, ZNF717, ZIC5, PEAK1, CHD9, RSU1, ENTPD7, TSPAN14, PRR14L, FAM219B, FN3KRP, RASL11B, PAFAH1B1, FOXJ2, TEK,
NABP1, PSME3, SUDS3, ABL2, CAPRIN1, PDCD10, CDC42BPB, IGF2BP1, JPT1, NUP62, CMPK1, ZBTB47, DDX5, GCA, ZNF695, SRSF6, ARF6, IRF1, MEGF9, ANKH, H2AZ2, PVR, ZNF805, URI1, MYO5C,
CCSAP, TBX3, RAB3B, CCNG2, SPATA7, DMRTA2, LPXN, YTHDF3, NPM1, GBF1, GRB10, F11R, CYB5R5, KIAA1958, DSTYK, EYA4, TMEM70, TAF6, PNMA8A, RBL1, SLITRK5, VKORC1L1, ITGB8, ZBTB18, GOLGA7,
SH3PXD2A, BTBD1, AHCYL2, ICMT, TIPARP, SH3GLB1, IQGAP1, DPYSL2, FKBP14, STARD10, SQSTM1, GALNT2, HIP1R, AKIRIN1, CPEB2, HMOX1, OXA1L, CAPN2, NPHP3, VRK1, MARCKS, CRCP, R3HDM1, BET1, GOLGB1,
FOXN3, TTC9, ELK3, SERINC1, HELZ, OSBPL11, RMND1, ANKS1A, ABCC5, APLN, PLSCR3, SRSF12, GNPTAB, CUTC, SSH2, SLC2A13, HBP1, DMWD, VLDLR, BTBD3, CHD1, ROCK2, RTCA, UBQLN1, LPGAT1,
TXN, DPY19L4, HSPA8, AC124312.1, RAB11A, SPARC, KBTBD2, SLC2A3, ZNF385A, B4GAT1, KCMF1, ZNF789, KMT2D, CD2AP, C6orf62, WIPF2, TXNDC12, STRN3, USP12, GIPC2, SYT17, LTV1, BTAF1, LYRM2, SKIL,
CDK2AP2, LASP1, DCTN5, RAB12, LCOR, SLC39A14, PNP, CA12, DDAH1, NR4A3, NUCB1, TNFRSF10B, GPR137C, STC1, DYNLRB1, KATNAL1, ZFPM2, SYK, JCAD, OSBP, ZRANB1, BCAS2, MOSPD2, EGR3, EEF1G,
MTPAP, SLC38A1, IL1RAP, FHIP2B, PTPN4, LSM12, FAM8A1, ATP6V1G1, SAMD12, WDFY2, RNF4, GIMAP8, HCCS, TNPO1, SLC30A7, SRCIN1, CNOT6L, MEAK7, LAMTOR1, CREBRF, RGMB, NACC2, NTN4, SLC4A7, SHTN1,
ZDHHC9, JOSD1, SLC25A13, DUSP3, HEG1, SNRPN, RRAS2, MRPS10, ITGB1, AL139300.1, PAX6, CHIC1, TIMM17A, PDPR, UNKL, KLHL12, SLC17A5, ALG2, ARHGAP18, SHANK2, PAWR, ZZZ3, STOM, SRXN1, USF3,
LRRC20, POLR3G, LARP1, PUDP, IP6K1, VDAC1, CASP8, OXSR1, LSM11, DBT, SLC7A2, ZC3H7B, ST3GAL2, KPNA3, SAMD8, LAPTM4B, RFK, FAT4, TANC1, COX20, LAGE3, FOXQ1, TATDN2, FRMD6, NIN,
PCDHA10, QNG1, AGPAT3, GRHL2, ENAH, NCAPD2, FOXP4, SLC39A6, RPS6KA2, NUBP1, RASA1, MCFD2, AKTIP, TGFBRAP1, CETN3, CREB3L2, FZD4, VTA1, EFNB2, STK24, USP25, SIK2, WNT5A, EIF4G3, VMA21,
HIF1AN, REV3L, STYX, GRAMD1A, ZNF239, RECK, C2CD2, LBR, FOXJ3, FCHSD2, TMPO, MTFMT, ATP1B3, ELOA, RGS2, LDLRAD3, BTBD10, PRXL2C, KLHL28, MARCHF6, RBM20, EEF2, MBTPS1, FNDC3A, SNX9,
PRXL2A, PLXDC2, RBFOX2, MRPL43, ZNF264, SOCS4, PRR15, SLC38A2, RANBP2, ALDH1A3, MRPS25, PTP4A2, CCNJ, TACC1, ERBIN, KTN1, CTNND1, NUP210, BTN3A1, SCAF8, TMEM168, USP28, BCL2L11, HELZ2, YTHDC1,
PTK2B, SS18L1, SNRNP48, U2SURP, ZNF624, WDR36, ZNF614, BMAL2, FAS, TAF7, SSH1, DNAJB5, TRIM71, TFPI, KIF13A, CPPED1, SRSF11, AP001931.2, TAOK1, FRS2, UGCG, MATCAP2, USP30, CTSS, RASA2,
PELI1, CDC40, PCDHA3, FZD7, MFF, ANAPC11, NTM, PSME3IP1, AMPD3, TSC22D1, PPP2R2A, AXL, ITPR2, ZNF681, NHSL3, ZXDA, PTPRT, THRB, ARSJ, AGO1, KIF5C, LCLAT1, SHOC2, BAZ2A, SPOPL,
PLEKHA3, IRF4, CCN2, SYNPO2, FAM13A, SESN2, COG8, MAP3K20, KLHL21, TP53INP1, NUS1, MXI1, IPO5, OTULIN, ATP1B1, AL163636.1, RNF145, SDHAF2, PTGFRN, ZC3H12C, PLAU, GPR37, NRIP1, RASSF5, BBIP1,
NCR3LG1, ITGA4, RNF217, PCDHA8, MSI2, ADAMTS1, HDGF, KIF20A, IRX3, CDC42BPA, USP32, MAK16, MAPRE3, CNOT7, NKX3-1, ACBD5, UHMK1, RND3, ADAM10, HAUS8, TMEM243, APBB2, RORA, SLC22A23, ZNF621,
NAA30, FAM53B, CSTF2T, PDGFB, CHTOP, PKD2, GOLPH3, ZBTB34, PPP1R21, ACD, ZNF107, CBFB, DORIP1, PEX19, DENND5A, C11orf71, C12orf75, NUDT3, BPNT2, CASP3, RRM2, SDCBP, ARHGAP12, CREB5, RNF215,
POLE3, SYNJ2BP, TLN2, SMARCC1, ZNF367, COMMD6, CALM1, TMEM123, CRYBG1, NFAT5, NETO2, USP54, MAP3K7, RMND5A, MOB3A, SURF4, HSD17B7, UTRN, PTBP3, DIP2C, ZKSCAN8, CAAP1, SGK3, PRKDC, SFRP1,
DERL2, H6PD, HIC2, CYP20A1, RAB10, SLC17A7, ZBTB4, GEN1, MAN1C1, F2R, NXPE3, ATP13A3, LEPROT, PHLPP2, HOXD13, FEZ2, SYAP1, AKAP11, ALPK3, RBM34, SETD5, CARNMT1, TOLLIP, SEC16A, AZIN1,
ARIH2, KHNYN, AEBP2, PAPOLG, SPECC1L, CTCF, GOSR2, PON2, MAP3K3, VCPKMT, EIF2S1, MPHOSPH8, PEG10, CRIM1, HOOK3, CEP164, ANKRD34A, CPEB4, ZFP91, TMEM167A, AFG2A, MRGBP, E2F2, LARP4B, RUFY1,
PBK, NIBAN1, UBE2D3, AGO2, RBBP7, TRAPPC14, LIN7C, SEPTIN8, SOCS6, ACP1, CORO1C, GPR137B, DDIAS, LSS, TAOK2, RB1CC1, PALLD, TNS3, TMEM50B, CAMTA2, HTRA2, AP5S1, CTSA, ECE1, PCNX1,
TXNIP, AEN, FRYL, KLHL23, EZH2, LYSMD1, GLRX, EPS15L1, ATP2B2, HMGN4, PCMTD1, FASTK, XRN1, TTL, SUSD6, MSL2, DDX19A, PDF, AHRR, PNKD, SCAMP2, BMP2, SLMAP, INPPL1, MAPK1,
SPTAN1, GLCE, TMCC1, PAFAH1B2, EML1, FBLIM1, LEPROTL1, TVP23C, UBE2Z, PSD3, SATB2, TWF1, SPATS2, BICD2, MRPL24, MAP1LC3B, FAM3C, RAD51AP1, ZNF627, FBXL3, OTX1, CLDN12, C18orf32, NAA40, S1PR3,
NT5DC3, RB1, MAST2, DCTN6, IPCEF1, DDX6, BMP6, FCF1, TLCD4, CABLES1, RNH1, TMBIM6, TMEM100, CERK, ANKRD9, EDA2R, TNRC6A, ACIN1, CELSR3, FSTL1, CDC73, KDM6B, NEU3, ACADSB, MARCHF7,
COX11, MBNL2, FADS1, CYBRD1, MFN2, GNAI1, MME, TTPAL, TMEM9B, LIPT1, NBL1, API5, ALG6, HECTD2, CDS2, MARK1, UGDH, WAC, UBE2V2, IFNAR2, HERC1, CMTM6, MTERF4, SEC62, ZFHX3,
TMED8, MYO5A, PPP1R3B, SEC23A, MAP7, IFRD2, CALD1, OIP5, KIF3B, RTN2, FBXO10, AP1S1, BACH1, MYL12A, ITFG1, SMARCD2, CD109, SSR2, CXCL8, NPAS2, RORC, PXDN, MBD2, NPEPL1, ZNF724,
TIPRL, SLC9A2, SH3D19, SMG7, RAB1A, ANKRD13C, RAPGEF2, SCAMP5, CALU, OLIG1, SRFBP1, SLC30A1, PPP1CC, LIMK1, RPL22, CYLD, ARLN, MKI67, PRP4K, ANKRA2, VCL, TP53, TAF5L, RGS5, AAMP,
ZNF318, PHACTR2, AREL1, OTUD4, MBTPS2, SLC12A7, KDM2A, PRDM2, FGA, SLC7A11, PPP6R1, PTPDC1, ZFHX4, CEP44, MED13, FBXO21, RASGEF1A, CNOT8, NPNT, KMT2E, APPL1, QKI, LMNB1, SERTAD2, XIAP,
ARHGAP1, SLC35F5, TMEM185B, KLHL2, RCCD1, TBCEL, GGT7, SSU72, DYNLT1, S100A4, FAM168A, PPT1, MRPL17, RAD1, RAF1, MDM4, NDEL1, REEP3, FNBP4, DICER1, SNX25, PTPN12, GOLPH3L, NCOA5, ADIPOR1,
MIS12, NHLRC3, CDC27, MACROH2A2, ATG14, NUP58, AASDHPPT, SYNM, LIMCH1, G3BP1, SLC11A2, CTSB, CDT1, KDM5B, SEPTIN11, PPM1L, TLE1, PHTF2, THRA, PRKCH, ZDHHC17, CYTIP, ZNF282, MPZL2, S100A16,
RLIM, DPY19L1, RSRP1, DENND11, AQP3, DDI2, PRMT2IP, SKI, SEMA6A, INHBE, SYBU, POLQ, CDYL2, BFAR, MAT2A, SHMT2, KPNA2, TAF4B, RNF6, DCK, IKBIP, PSD, SOCS7, UTP23, CBX1,
DHCR24, INTS6, LUC7L3, LHFPL2, MIDEAS, AFF4, USP34, NAPEPLD, DCUN1D3, KIRREL1, THAP1, MIGA1, FCRLA, RNF19A, RHEBL1, PDGFRA, MYO19, TES, FMR1, TSKU, KIAA0513, CAPN15, CCDC93, CLIC4, ALG13,
IQGAP2, RSF1, ZBTB41, MYCL, LRRC57, AFF1, RPS10-NUDT3, MRPS16, ARL4A, PAICS, MORF4L1, EIF4EBP2, SLC46A3, PPP1CB, TIMM10B, AP5B1, E2F1, CSNK2A1, MBD3, CDCA4, MFAP3L, TBC1D24, RNF38, ARL1, SPTLC2,
NEDD9, KDM5A, ASXL2, MMRN2, NUP43, RAPGEF1, RPN1, CEBPZOS, FBXL5, MCM3, KDELR2, CBX5, PCDHA13, SPTBN1, BSCL2, PHACTR4, LAMP2, EGLN3, TRAM2, AMMECR1, WEE1, RTF2, C5orf24, BRI3BP, NAP1L5,
C2orf69, NIPA1, NFE2L2, STK11, TNFRSF21, ARID4A, AC118553.2, ARL6IP5, ZBTB14, GOLGA1, CRLS1, LAMP3, OSBPL8, INIP, LAPTM4A, ANKRD40, MIMS1, SLC12A2, PDGFC, BNC2, SDC1, PCDHA12, SNTB2, CPS1, GATA3,
HIPK3, FAM107B, EPM2AIP1, PHLDB2, KIF5A, ABT1, IFIT5, NOL4L, CPSF2, FEM1C, ZNF622, NEMP1, CCDC186, CYP7B1, POLR2F, CASP7, COA5, NAA50, BNIP3L, CSDE1, EMC10, S1PR1, RAB11FIP1, ATP2B1, IPMK,
ARPP19, BCL7B, MFSD8, PTGER4, WIZ, NBEAL2, PAQR5, WDR37, KMT2B, LHX4, CCND1, MRI1, MYADM, ABHD14B, SLAIN2, F2RL1, AC244197.3, FKBP1A, TCF7L2, TJP1, RHOF, RAB22A, OAS2, CHD6, DAZAP2,
MAP3K1, ADIPOR2, ZMPSTE24, ZNRF2, SENP5, CBX8, AGFG1, CRK, PGM2L1, SLC39A10, KIF1A, AP4S1, PRRG1, SMOC1, ANKFY1, SNX16, FAM110B, MED23, CCP110, ATE1, SETD2, MIOS, AL135905.2, INPP5F, NPAT,
PDPN, PPP2R3A, RAP2C, PECAM1, RBBP9, SYNGR3, ABL1, SLC50A1, CCDC86, ATP6V1B2, AHCTF1, CIB2, PXK, PDE3B, CDIN1, TTLL5, TNFRSF10D, UEVLD, KLF10, DLC1, GRB2, WNK3, KHDRBS1, WDFY3, PDZD11,
LIMA1, ZNF444, COIL, ATP8B1, OSTM1, SLC71A1, CDCA7, STXBP5, AL035461.3, ITPRID2, TMEM106B, NIBAN2, BRWD1, ZXDB, TMED5, AAK1, GPAM, AMPD2, PTP4A1, MAP4K3, FHIP2A, UBC, CREBL2, MTPN, EIF5B,
PCDHA7, SEPTIN7, TSPYL1, ZNF468, CAMK2N2, RNASE4, RFFL, UBQLN4, IFNAR1, MTF1, CLOCK, GPBP1, PPP1R12A, GDF11, DFFA, PTPN2, CSRNP1, BOD1L1, RRP15, POU3F2, CADM2, SACS, PAN3, RCOR1, CDK17,
ST6GALNAC3, FZD2, LCP1, STARD4, SOD2, SCARA5, SRSF2, MZT1, PCDHA11, ATP2B4, APBB3, MRPL19, NIPAL1, MEX3D, ZBTB37, LRIG1, SASH3, ZFP36L2, NUAK1, L1CAM, DSEL, PDCD6-AHRR, OTUD3, CD200R1, ARHGEF3,
FLOT2, IDH1, ANKRD1, CPOX, TMEM256-PLSCR3, TRPS1, DUSP16, ZNF512B, DEDD, RUNX1, FKTN, FOSL1, BCLAF1, TAGAP, USP46, IL6ST, MAPRE2, RPL17-C18orf32, ITGA2, SRSF1, AQP4, XBP1, ACTR1A, YY1, PARD6B,
TIMP3, UBL4A, SEC24A, CREBBP, RASGRF2, SNAPC3, RAPGEF5, HMGB1, OTUD1, RPS6KA4, PRRG4, ENC1, SLK, MFN1, YME1L1, FLRT2, PYURF, ENSA, SIK1, UBE2D1, ATF6, JUNB, KIAA0232, NCEH1, RABGAP1,
UBR3, KPNA1, UGP2, FBLN1, CSRNP3, LANCL2, RAP2A, SLC33A1, KLF9, PPARA, MTHFD2, ZNF823, ANLN, MAP9, ST3GAL1, CPSF6, BLOC1S3, POMT2, HOXB3, WDR1, ZMYND11, MAP3K14, SH3BP5, RPIA, SPTY2D1,
ZNF714, MGRN1, MAPK9, TRIM37, DYNC1LI2, RP2, SREK1, VEGFA, HTR2A, KAT6A, CX3CL1, SOWAHC, SPTLC1, PKMYT1, STT3B, SOX12, GATA6, UBE4A, SLC2A4, TSPAN9, TFAM, LUZP1, UBE2W, TMF1, RMDN3,
SOX4, KTI12, ITCH, RNF24, BMPR2, FBXO28, PMAIP1, DYM, AP2B1, PRRT3, HSPB6, ELAVL2, PDK3, CBL, GMEB1, FAM199X, RNF149, PIP4K2A, GINM1, SEC11A, MBNL3, PCNP, TRIM3, ATXN1, ACADM,
RAB35, EID2B, RIT1, CEBPD, LDLRAD4, SNX17, SEMA4C, MAF, MED13L, TRIP11, SLC31A1, PRICKLE2, HYCC2, SIKE1, GATD1, FOXP1, METTL14, MORF4L2, GID4, NFIB, GABPB1, MAF1, RBM38, PURA, ETV1,
DNAJB6, SLC40A1, JARID2, PPP4R1

microRNA: hsa-miR-20b-5p
